Organism: Homo sapiens
Source: Harmonizome dataset DisGeNET Gene-Disease Associations
Set type: disease
Association: gene-disease associations curated from genetic association studies
Measurement: genetic association by data aggregation from genome-wide association and other genetic association studies

Genes (199):
CXCR4, FBN1, MUSK, FGF2, ST3GAL3, ITGB4, PTGS2, ERCC3, MT-CO2, IRF6, IL1R1, MMP9, GHRH, MMP3, FKBP10, DNMT3B, ACE, JUN, UVRAG, MMP10, FGFR3, CNTF, PLD1, RAD50, CTNNA1,
CYP1A1, BCL2, DOK7, CGA, XRCC6, TCF4, JUND, NHP2, MMP14, PIK3CD, OGG1, MMP2, PLK1, CRIM1, PSAT1, TRPV4, G6PD, IGFBP2, MAPK14, NFE2L2, POU5F1, FOS, IPO13, PIK3CB, PMAIP1,
TAFAZZIN, KRT17, FN1, IGFBP3, RAD51, VEGFC, PLXNA2, TP53, ELN, CTLA4, PCNA, CDH1, SMN2, LOXL1, MMP1, HIF1A, PCYT1A, SPARC, MDM2, S100A1, CTNNB1, PDGFRA, XRCC1, FLT1, HBEGF,
LOX, MLH1, IFNA2, NUP88, LAPTM4B, CLDN4, RAPSN, SPRR3, PRDX2, CDKN2A, CYP4B1, CKAP4, VEGFA, WWOX, CTNNA3, KRT12, MPRIP, ERCC5, KDR, MTOR, GRAP2, PLOD2, EGFR, LRP1, CDKN1B,
KRT4, CXCL12, DKC1, SMN1, MYC, CXCL8, GHRHR, MAPK1, ICAM3, S100A9, VDR, S100A11, RIPK4, JUNB, S100A8, RNF19A, AHSA1, EGF, TWIST1, GSTM2, AKT1, XPA, GPC6, ALDH3A1, TP63,
ANG, TNFRSF1A, EPHB2, S100B, VIM, APEX1, TRPV3, CHI3L1, POSTN, NOP10, DDB2, COL4A1, PECAM1, PLAU, MEPE, GSTM1, PPP1R12A, CD34, SMAD7, ERCC2, BCL2L2, ZEB2, SEMA7A, CHRNG, ATRX,
CRK, S100A6, POLDIP2, AIMP2, ITGA6, RYR1, PTEN, BICD2, ACTB, MSH2, GSTT1, COL3A1, EFEMP1, PHGDH, PRDX1, RPE65, MMP8, PIK3CG, CLU, IL1RN, TGFB1, IL6, FOSB, CASP3, ANGPTL4,
CCN2, TRPV1, ERCC4, PSMB5, MYOD1, IGFBP7, PIK3CA, LYVE1, PTPN11, LDLR, GABPA, MATN3, PDPN, ZEB1, TNF, SAT1, MBTPS1, TIMP2, COL1A2, TERT, IL4, XPC, ICAM2, FBLN5

Set: Pterygium
A fleshy mass of thickened conjunctiva that grows over part of the cornea usually from the inner side of the eyeball and causes a disturbance of vision. (BRENDA Tissue and Enzyme Source Ontology, BTO_0005180)
Link: https://www.disgenet.org/browser/0/1/0/C0033999
